Set: H2731
Species: Homo sapiens
Database: Harmonizome dataset COSMIC Cell Line Gene Mutation Profiles
Description: cell line derived from -666 (Catalogue of Somatic Mutations In Cancer)
Set type: cell line
Association: gene-cell line associations by mutation of gene in cell line
Measurement: gene mutation by data aggregation

Genes (318):
ABCA4, ABCB1, ABCC2, ABHD11, ACACB, ACAD11, ACSM2B, ACTL7B, ACVRL1, ALDH1B1, ALK, AMER1, ANKRD17, ANKRD36, ANKRD36C, ANKRD40, ANKS1B, ANKS3, APC, APP, ARHGAP45, ARHGEF11, ATG2B, ATP4A, ATP8A2,
BAP1, BAZ2B, BRD7, C1QTNF12, C4BPA, CAND1, CCDC25, CD109, CD163, CD2AP, CD48, CD5L, CDC42, CDHR3, CHD5, CHRNA6, CLASP1, CLEC4D, CNOT10, CNOT2, CNTNAP3B, COL12A1, COL16A1, COL1A2, COL4A4,
COL5A2, COQ5, CPAMD8, CR2, CRYBG1, CSF2RB, CTIF, CTNND1, CUL9, DCAF5, DDX12P, DEFB125, DEPTOR, DERA, DHX16, DHX35, DISP1, DMD, DMTN, DNAH17, DNAH2, DNAH3, DNAH5, DNAJC11, DZIP1L,
EHBP1L1, EHD2, EIF5A2, ELOVL5, EML6, ENDOD1, ERN2, EXOC7, EYS, F2RL2, FAT3, FBN2, FBXL13, FBXO41, FER1L6, FHIP1B, FRG2, FRG2C, FSD1L, FSTL5, FUT8, GABRB2, GALNT11, GIMAP1, GPR157,
GRIK2, GTF2F2, H2BC7, HDLBP, HERC2, HMCN1, HMGXB3, HMOX1, HOOK1, HUWE1, IFNA6, IQCB1, IQCE, ITPRID2, JAG2, KCNH5, KDM3B, KIAA0825, KIAA1671, KIF1C, KLHL17, KRT20, KRT32, LAMA3, LARP6,
LCAT, LGR4, LILRA3, LILRB5, LPIN2, LRP5, LRRC37A3, LZTS2, MAGEA1, MCM3, MDFI, MFGE8, MFSD6L, MINDY2, MINDY4, MLLT1, MLLT6, MMEL1, MOV10L1, MRPL50, MRPS33, MST1, MTOR, MUC16, MUC5AC,
MUC5B, MYH15, MYO1F, MYT1L, NAALADL2, NCKAP5, NDUFA10, NDUFA9, NF2, NLRP1, NRAP, NUP85, OBSCN, OCM2, OR2A25, OR2AP1, OR2C1, OR2F1, OR2T5, OR4N2, OR5V1, PARP12, PCDHB18P, PCDHB6, PCDHG@,
PCDHGA1, PCDHGA10, PCDHGA11, PCDHGA12, PCDHGA3, PCDHGA4, PCDHGA5, PCDHGA6, PCDHGA7, PCDHGA8, PCDHGA9, PCDHGB1, PCDHGB2, PCDHGB3, PCDHGB4, PCDHGB6, PCDHGB7, PCDHGC3, PCDHGC4, PCDHGC5, PCOLCE, PDE4DIP, PF4, PGBD3, PHB1,
PHF5A, PKM, PLCD4, PLD1, PLOD2, PLTP, PLXNA1, PNISR, POLQ, POLR2B, POTEE, PPFIBP1, PRDM11, PREB, PTAR1, PTPRZ1, RAD51C, RARRES1, RBM4, RBM47, RC3H2, RECQL4, REXO4, RFLNA, RGS14,
RIN2, RNF169, RPN2, RPTOR, RSF1, SARM1, SATB1, SCEL, SCN4A, SCN5A, SEC13, SERGEF, SERPINB10, SEZ6, SFMBT2, SHCBP1, SLC24A1, SLC30A8, SLC35G5, SLC5A11, SLCO2B1, SLITRK6, SLTM, SMOC1, SNAPC4,
SNRNP200, SORBS2, SP140, SPAG9, SPEF2, SPEG, SPHK2, SPNS2, SPTBN5, SRGAP1, SSH3, SYNE1, SYNRG, TBCEL, TDG, TEKT3, TEP1, TEX2, TF, TGM4, TMC5, TMED3, TMEM132C, TMEM168, TMPRSS6,
TMTC2, TNRC18, TP53, TPO, TPP1, TPTE, TPX2, TRIM25, TRIM35, TRIOBP, TSC22D1, TSNAXIP1, TWF1, UBALD1, UBR3, UNC45A, UNC5B, UQCC1, UTRN, VSIG10, VWA5B1, WASF3, ZBTB16, ZDHHC14, ZNF112,
ZNF235, ZNF263, ZNF292, ZNF454, ZNF501, ZNF525, ZNF564, ZNF618, ZNF692, ZNF7, ZNF729, ZNF730, ZNF778, ZNF790, ZNF799, ZNF845, ZNF860, ZRANB3
